# West syndrome

Organism: Homo sapiens
Source: Rat Genome Database disease ontology annotations
Evidence codes: EXP inferred from experiment; IAGP association of genotype and phenotype; ISO sequence orthology

An infancy electroclinical syndrome that is characterized by infantile spasms, hypsarrhythmia on electroencephalogram and intellectual disability.

Genes annotated directly (71):
- CACNA1C (calcium voltage-gated channel subunit alpha1 C): IAGP from ClinVar PMID:25741868
- CACNA1E (calcium voltage-gated channel subunit alpha1 E): IAGP from ClinVar PMID:17660294; IAGP from ClinVar PMID:25741868
- ARX (aristaless related homeobox): ISO PMID:19439424
- GAD1 (glutamate decarboxylase 1): IAGP from ClinVar PMID:22662185
- PIK3AP1 (phosphoinositide-3-kinase adaptor protein 1): IAGP from ClinVar PMID:17576681; IAGP from ClinVar PMID:25262651; IAGP from ClinVar PMID:25741868; 1 more
- ATP1A3 (ATPase Na+/K+ transporting subunit alpha 3): IAGP from ClinVar PMID:14499619
- CRH (corticotropin releasing hormone): EXP from CTD PMID:11341487
- CDKL5 (cyclin dependent kinase like 5): IAGP from ClinVar; IAGP from ClinVar PMID:25741868
- GABBR2 (gamma-aminobutyric acid type B receptor subunit 2): IAGP from ClinVar PMID:25741868
- CEP85L (centrosomal protein 85L): IAGP from ClinVar PMID:25741868
- AFG2A (AAA ATPase AFG2A): IAGP from ClinVar PMID:25741868
- ATP5PO (ATP synthase peripheral stalk subunit OSCP): IAGP from ClinVar PMID:25741868
- EEF1A2 (eukaryotic translation elongation factor 1 alpha 2): IAGP from ClinVar PMID:25741868
- SCN2A (sodium voltage-gated channel alpha subunit 2): IAGP from ClinVar; IAGP from ClinVar PMID:18414213; IAGP from ClinVar PMID:25363760; 2 more
- WWOX (WW domain containing oxidoreductase): IAGP from ClinVar PMID:16199547; IAGP from ClinVar PMID:25411445; IAGP from ClinVar PMID:25741868
- TBC1D24 (TBC1 domain family member 24): IAGP from ClinVar PMID:25741868
- CLTC (clathrin heavy chain): IAGP from ClinVar PMID:25741868
- SPTAN1 (spectrin alpha, non-erythrocytic 1): IAGP from ClinVar PMID:25741868
- WDR45 (WD repeat domain 45): IAGP from ClinVar PMID:28554332
- KIF1A (kinesin family member 1A): IAGP from ClinVar PMID:25741868
- DYNC1H1 (dynein cytoplasmic 1 heavy chain 1): IAGP from ClinVar PMID:18466635; IAGP from ClinVar PMID:25741868
- KCNJ1 (potassium inwardly rectifying channel subfamily J member 1): IAGP from ClinVar PMID:10611379
- TRA2B (transformer 2 beta homolog): IAGP from ClinVar PMID:25741868
- CIC (capicua transcriptional repressor): IAGP from ClinVar PMID:25741868
- PAFAH1B1 (platelet activating factor acetylhydrolase 1b regulatory subunit 1): IAGP from ClinVar; IAGP from ClinVar PMID:11115846; IAGP from ClinVar PMID:25741868; 1 more
- SCN3A (sodium voltage-gated channel alpha subunit 3): IAGP from ClinVar PMID:25741868
- TSC1 (TSC complex subunit 1): EXP from CTD PMID:18345974; IAGP from ClinVar PMID:25741868
- ACSL4 (acyl-CoA synthetase long chain family member 4): IAGP from ClinVar PMID:25741868
- CFL1 (cofilin 1): ISO PMID:24994451
- AFG3L2 (AFG3 like matrix AAA peptidase subunit 2): IAGP from ClinVar PMID:25741868
- STX7 (syntaxin 7): IAGP from ClinVar PMID:26395554
- UPB1 (beta-ureidopropionase 1): EXP from CTD PMID:18853477
- RECQL4 (RecQ like helicase 4): IAGP from ClinVar PMID:12734318
- TRAPPC4 (trafficking protein particle complex subunit 4): IAGP from ClinVar PMID:25741868
- UGP2 (UDP-glucose pyrophosphorylase 2): IAGP from ClinVar PMID:25741868
- POMC (proopiomelanocortin): EXP from CTD PMID:10908253
- TSC2 (TSC complex subunit 2): EXP from CTD PMID:18345974; IAGP from ClinVar PMID:10735580; IAGP from ClinVar PMID:25741868
- COL4A1 (collagen type IV alpha 1 chain): IAGP from ClinVar; IAGP from ClinVar PMID:29801666
- ABAT (4-aminobutyrate aminotransferase): treatment, ISO PMID:24321005
- FOXG1 (forkhead box G1): IAGP from ClinVar PMID:28492532
- SLC35A2 (solute carrier family 35 member A2): IAGP from ClinVar; IAGP from ClinVar PMID:25741868
- VARS2 (valyl-tRNA synthetase 2, mitochondrial): IAGP from ClinVar PMID:25741868
- ZBTB47 (zinc finger and BTB domain containing 47): IAGP from ClinVar PMID:25741868
- MTOR (mechanistic target of rapamycin kinase): IAGP from ClinVar PMID:25741868
- CACNA1G (calcium voltage-gated channel subunit alpha1 G): IAGP from ClinVar PMID:25741868
- PIK3CA (phosphatidylinositol-4,5-bisphosphate 3-kinase catalytic subunit alpha): IAGP from ClinVar PMID:22209294
- CACNA2D1 (calcium voltage-gated channel auxiliary subunit alpha2delta 1): IAGP from ClinVar PMID:25741868
- HBB (hemoglobin subunit beta): IAGP from ClinVar PMID:15181845
- RANBP2 (RAN binding protein 2): IAGP from ClinVar PMID:28492532
- STXBP1 (syntaxin binding protein 1): IAGP from ClinVar PMID:18414213; IAGP from ClinVar PMID:19557857; IAGP from ClinVar PMID:21193638; 2 more
- PIGO (phosphatidylinositol glycan anchor biosynthesis class O): IAGP from ClinVar PMID:25741868
- CCDC88C (coiled-coil and HOOK domain protein 88C): IAGP from ClinVar PMID:25741868
- CACNA1A (calcium voltage-gated channel subunit alpha1 A): IAGP from ClinVar PMID:10371528; IAGP from ClinVar PMID:28492532
- HSD17B4 (hydroxysteroid 17-beta dehydrogenase 4): EXP from CTD PMID:16919904
- GLDC (glycine decarboxylase): IAGP from ClinVar PMID:10873393; IAGP from ClinVar PMID:28492532
- CEP290 (centrosomal protein 290): IAGP from ClinVar PMID:25741868; IAGP from ClinVar PMID:28492532
- GRIA3 (glutamate ionotropic receptor AMPA type subunit 3): IAGP from ClinVar PMID:25741868
- HCFC1 (host cell factor C1): IAGP from ClinVar PMID:28492532
- KIF2A (kinesin family member 2A): IAGP from ClinVar PMID:25741868
- ALDH7A1 (aldehyde dehydrogenase 7 family member A1): IAGP from ClinVar PMID:25741868
- MC2R (melanocortin 2 receptor): IAGP PMID:19024088
- EFHC1 (EF-hand domain containing 1): IAGP from ClinVar PMID:28492532
- GFER (growth factor, augmenter of liver regeneration): IAGP from ClinVar PMID:25741868
- NPRL3 (NPR3 like, GATOR1 complex subunit): IAGP from ClinVar PMID:25741868
- SART3 (spliceosome associated factor 3, U4/U6 recycling protein): IAGP from ClinVar PMID:37296101
- NDUFAF8 (NADH:ubiquinone oxidoreductase complex assembly factor 8): IAGP from ClinVar PMID:25741868
- FGFR3 (fibroblast growth factor receptor 3): IAGP from ClinVar PMID:10215410
- NARS1 (asparaginyl-tRNA synthetase 1): IAGP from ClinVar PMID:25741868
- OTX2 (orthodenticle homeobox 2): IAGP from ClinVar PMID:22715480
- RFT1 (RFT1 glycolipid translocator homolog): IAGP from ClinVar PMID:25741868
- CYFIP2 (cytoplasmic FMR1 interacting protein 2): IAGP from ClinVar PMID:21107423

Genes annotated directly: IAGP from ClinVar (16):
HTR2C, IRF2BPL, CHD8, ZBTB18, KCNA1, AUTS2, PGAP2, AFG2B, HIVEP2, UNC13A, ZNF292, RALGAPA1, MAST4, DLG3, PLCB1, MBD5

Further genes annotated to more specific terms (5):
ZNHIT3 NDP IGF1 FZD4 TSPAN12

Identifier: DOID:0050562
Synonyms: Cryptogenic Infantile Spasm; cryptogenic infantile spasms; Cryptogenic West Syndrome; Hypsarrhythmia; hypsarrhythmias; Infantile Spasm
Parent terms: is a infancy electroclinical syndrome; is a generalized epilepsy
Child terms with annotated genes: Norrie disease (3); PEHO syndrome (3)
